Pathway: L-glutamine tRNA biosynthesis
Species: Homo sapiens
Database: HumanCyc, ConsensusPathDB

Genes (2):
- GATB (glutamyl-tRNA amidotransferase subunit B)
- QRSL1 (glutaminyl-tRNA amidotransferase subunit QRSL1)
